centriole assembly
Mus musculus, miEAA, miRPathDB GO Biological process mature

microRNAs (3):
mmu-miR-222-3p mmu-miR-1a-3p mmu-miR-206-3p
